Compound: S 170891
Species: Homo sapiens
Database: Probes & Drugs

Targets (5):
- ADRA1A (adrenoceptor alpha 1A): biochemical pActivity 6.0
- ADRA1B (adrenoceptor alpha 1B): biochemical pActivity 6.0
- ADRA1D (adrenoceptor alpha 1D): biochemical pActivity 6.0
- ADRA2A (adrenoceptor alpha 2A): biochemical pActivity 8.15
- ADRA2B (adrenoceptor alpha 2B): biochemical pActivity 7.3
